# GOMF_TELOMERASE_INHIBITOR_ACTIVITY

Organism: Homo sapiens
Source: MSigDB 2026.2.Hs, GO molecular function

telomerase inhibitor activity

Members (7):
- ACD (ACD shelterin complex subunit and telomerase recruitment factor)
- MCRS1 (microspherule protein 1)
- PIF1 (PIF1 5'-to-3' DNA helicase)
- PINX1 (PIN2 (TERF1) interacting telomerase inhibitor 1)
- POT1 (protection of telomeres 1)
- TEN1 (TEN1 subunit of CST complex)
- TNKS (tankyrase)

Exact source: GO:0010521
